# autosomal dominant distal hereditary motor neuronopathy 8

Organism: Rattus norvegicus
Source: Rat Genome Database disease ontology annotations
Evidence codes: ISO sequence orthology

An autosomal dominant distal hereditary motor neuronopathy that is characterized by congenital, non-progressive, predominantly distal, lower limb muscle weakness and atrophy with variable severity that has material basis in heterozygous mutation in the TRPV4 gene on 12q24.11.

Genes annotated directly (1):
- Trpv4 (transient receptor potential cation channel, subfamily V, member 4): ISO from OMIM; ISO from ClinVar PMID:10463355; ISO from CTD PMID:20037588

Identifier: DOID:0111215
Synonyms: autosomal dominant benign distal spinal muscular atrophy; autosomal dominant congenital benign spinal muscular atrophy; congenital benign spinal muscular atrophy with contractures; congenital nonprogressive distal spinal muscular atrophy; congenital nonprogressive spinal muscular atrophy; DHMN8
Parent terms: is a autosomal dominant distal hereditary motor neuronopathy
